# ETV7 (ETS variant transcription factor 7)

Organism: Homo sapiens
Source: ChEA3 tissue library, colon
Content: genes co-expressed with the factor in samples of this tissue

Co-expressed genes (300):
IFI35, VAMP5, IGFLR1, XXBAC-BPG246D15.9, IL3RA, PARP3, PSMB9, CARINH, SRPRB, BATF, PSMB8, TICAM2, C19orf53, SH2D1A, EBI3, IFIH1, CD74, PML, CARD16, RP11-196G11.1, EAF2, TAPBP, FOXP3, TRAV2, KLHDC7B,
DTNBP1, COL23A1, RBX1, COPE, C1orf162, FKBP2, SLC29A3, CXCL16, CTC-487M23.8, NELFE, RP11-79P5.10, TBC1D31, BLOC1S4, IGKV2D-28, BLVRA, TIGAR, PIN1, GZMK, PSMD10, DNAJC15, DAD1, PHF11, PLA2G2A, FASLG, UBASH3A,
AC241585.1, JOSD2, ABCC11, CCDC159, TPST2, IGKV4-1, CDK2AP2, SH3BGRL3, BOLA3, RNF146, UBE2E2, NOL7, ZNF691, FARS2, RP11-302M6.4, SNURF, ST6GALNAC4, CENPM, IGLV2-11, ABHD13, CDPF1, CYTIP, AC245100.1, RETREG3, RP11-977G19.10,
CCR10, CLEC1A, OTUB1, UFM1, STX5, BID, CEBPB, CYTH1, SPA17, YIPF2, BRK1, AUP1, C14orf119, NDUFB6, DDX20, SNX8, BFAR, TRIP4, C2CD4A, MAT2B, CMTM7, UBE2L5, MAGEH1, MIF4GD, NDUFA7,
COMMD7, ZNF706, F8A3, MPV17, UBE2L6, ADGRF3, OXNAD1, PEX14, TMED5, HAUS7, DR1, ABHD8, PEX16, USF1, FXYD5, TRABD, MRFAP1L1, SQOR, DDX49, POLR2I, AIFM2, ATP5MJ, MARCHF3, IGHV3-66, TRBV7-2,
ZNF576, YIPF5, NAA38, AD000671.6, IGHV1-2, POMK, LRRC24, SDAD1, DHRS4, PPP1R7, ZNF232, PIP4K2C, CHMP6, AC011513.3, RP11-20I23.3, SOD1, MFSD8, PEX11B, EMC4, IGHV3-13, P2RY6, RP11-77K12.1, MIF, AC138517.6, TMSB4XP4,
KGD4, RP11-497H16.7, TENT2, ECD, PIGF, TRAV27, IGLV4-69, TMEM258, BIN3, LAMTOR1, GARIN5A, IGLV7-46, SNAPC2, BORCS8-MEF2B, PCTP, TPP1, CISD1, SNRNP40, ADRM1, CAAP1, OST4, BTD, RABGGTA, GNA15, EIF2B1,
AC104532.2, IGKV1-39, TREX1, CASP1, RTRAF, CXCR3, YIPF1, OGFOD1, SNU13, GALT, KCTD14, ZNF226, MRPL52, IGLV3-19, TTLL4, IFITM3, GOLGA7, FOLR2, SPRTN, IGLV7-43, WASH3P, COPS5, OSGIN1, RP11-244H3.4, FSAF1,
TCHP, CARD19, CASP5, GTF2E1, DPY19L2P3, ATP6V0D1, RP11-404P21.8, PRSS3, ASCC1, DFFB, TMEM187, GTF3C5, EXOSC3, SRD5A3, MRPL43, RNF144B, DNAJC17, TM9SF1, NDUFA12, RP11-474G23.1, LYPLA2, RP5-874C20.8, ATP6AP1, OLFML3, GRB2,
MCEE, SPATA2L, KXD1, STAM2, IFITM1, ZNF606, TXNDC17, GNG5, GGT5, HCG4P5, BAK1, INTS4, RIT1, BLOC1S2, SOCS4, TMEM230, RP11-262H14.5, DMAC1, RBIS, GNG10, H3C8, AK8, GATB, IGHV3-43, CYP39A1,
LACTB, IGHV4-34, TMEM26, TNFSF10, TOP3A, COA4, NDUFC2-KCTD14, MAP1LC3A, DENND2D, RANBP3, RP11-561C5.4, C12orf43, IGLV2-8, STAC3, POGLUT2, COMMD3-BMI1, NAA16, JAK2, ETFRF1, ZNRF2, ZNF771, RP11-475E11.9, STK16, PLPP5, RPP25L,
ZNF346, SSR3, MRPL44, RSBN1L, ELL, SLC75A1, BABAM1, CCL15-CCL14, CIMAP1B, POLE2, RNASE6, IGHV1-18, CDADC1, CD200, SIRT7, RGS10, CDK9, SLPI, ALG6, CH507-9B2.1, DNAJB9, ATAT1, DPAGT1, TMBIM4, REEP4
